Gene set: TCF4 (human) (part 1 of 2)
Species: Homo sapiens
Database: Enrichr library TRANSFAC and JASPAR PWMs
Set type: genes with a predicted binding motif of a transcription factor near the promoter
Resource: http://jaspar.genereg.net/html/DOWNLOAD/

Genes (4208):
PTOV1, LIMA1, CLRN3, SSX3, SYBU, DMAC2L, LCP2, C9orf57, SRRM4, ALDH7A1, AGTR2, FZD6, GPM6A, FAP, KRT24, OVGP1, PROS1, SLC25A42, SAA2-SAA4, ARHGAP24, KRTDAP, PJA2, ZDBF2, TRIM22, FCGR1A,
MICU2, ATAD3C, SEMA3C, E2F5, LMO7, C7orf25, NGDN, GPRASP3, ZSCAN26, ACSF2, AKT2, MSMP, ACOT2, LST1, NPTN, PLCG2, FGF20, LINC02903, LEF1, TRAPPC3L, P2RY10, RNF183, RAD17, RGS4, CHORDC1,
ACSL3, CALHM6, MTMR1, PPP2R2B, ZNF726, CDX1, CCDC110, IMPA1, FAM91A1, HACL2, SMIM3, ANKDD1A, WFDC10A, ATP6V1H, SIL1, PER2, BEND3, SLC29A1, PLS1, TRIM68, PXDNL, VPS8, CC2D2B, FOXG1, MYH6,
KDM4B, DYRK2, ROBO1, HNRNPLL, IFIH1, GJB7, TAS2R43, XKRY, SWT1, LBR, H2BC17, TBCA, ARHGAP25, SSTR1, CCDC51, HSP90B1, NPSR1, TUBB2B, TMEM200A, OR4F13P, TRIM45, KRCC1, RASEF, FAM81B, C6orf62,
OSBPL9, ME3, TPD52L1, SMAD5, CALD1, FZD1, CLMB, GYPB, OR52D1, DCLK1, CEBPE, FFAR4, TMEM14C, CHURC1, CLDN5, P4HA3, PSG7, TSPYL4, PPP3CB, RSPO2, CCDC117, KRT38, CENPM, TOMM22, WDR13,
ENPP1, SNX30, PTBP2, SRI, LIMS3, NLRP2, SMR3B, SLC7A1, NEUROD6, COLEC11, ASB14, TMEM141, TVP23B, ZNF16, MARCHF6, FYCO1, SPX, TMED6, IGFBPL1, ARK2C, PTPN21, PMCH, MCCC2, KCNJ2, USP6NL,
ADGB, ZRSR2, PHACTR3, LOC100130890, ALG6, ST20, FAM209A, SPZ1, MLIP, LCE1C, HTR2C, LBX2, CEP85L, C16orf89, NR3C1, CBFA2T2, MYSM1, ART3, XCR1, ZNF644, SPATA22, FCRL3, RWDD3, TTYH3, PODXL2,
AARD, ZNF823, FAM13A, RGS5, DKK4, EIF2A, EGFLAM, SHROOM3, ZEB2, BRINP2, SYCP2L, GABRD, IPO4, HRH4, ISL1, WNT3, MANEAL, SCML1, ABCG1, VPS41, NFU1, ZFAND5, MS4A14, MKRN3, FAM149B1,
NKAPD1, APOL3, LRRC2, CCDC18, EMP2, BIRC2, OTX2, TMEM101, TICAM2, CCDC27, MAP3K7, UGP2, TOX3, JAML, IGBP1, RAB11FIP3, ZNF281, BTN2A2, SARNP, WDR38, EEF1E1, PRR4, CEP41, VAMP7, DUSP6,
WDR1, RPL27A, PRKAR2B, SLCO1A2, NMT2, ABCF2, DNAJC18, MAP3K20, TUBG2, STON1-GTF2A1L, PSMB6, CD1C, IRX3, SMCO1, SP5, RASSF1, PTPRD, SPMIP2, ST8SIA1, SRGAP3, LIX1L, HMMR, ETS1, CFAP299, EDN3,
AQR, GABPA, ARMH1, SLA2, MLH3, NAE1, HSF2, TCF12, MAF, GNAT2, IFT80, NMD3, PKHD1L1, COQ4, DMAC1, ZBTB42, SLC23A2, LEMD1, TMEM45A, CD1E, WNT9B, SLC25A38, XDH, GAP43, CABLES1,
SLC75A1, ARL14EP, USP2, LCE5A, TUB, TXNDC8, MFNG, DRC8, NDUFS3, TMEM158, HINFP, ANP32B, KRTAP19-8, EVI5, NPC1L1, RALYL, MED4, DVL3, DKK2, PPP2R1B, KDM4D, PSMD12, PATE4, PNLIPRP3, BICRA,
CIART, TAF5L, INAVA, SCAF11, TSBP1, SLC38A1, FAM86B1, UBE3A, FNTA, ANK3, WDFY1, DDX19B, AHR, AKR1B1, MYLK4, SMAD7, EHHADH, TMBIM1, MAP3K19, RNF25, SSUH2, MALL, SOX2, PDRG1, BBS10,
MYO5C, GPR149, EBAG9, COL4A6, ITGA3, CLINT1, EFCAB9, SLC25A32, RCHY1, EMILIN3, GTPBP8, KIAA1217, ZBTB21, GYPA, PAX4, GLT8D2, MEN1, PGLYRP2, ABCD4, CYP24A1, PLCB1, RNF114, CMAS, GNAI3, MPND,
FAM149A, LDLR, CYFIP2, PDE4D, C8orf34, LCTL, IBSP, GALP, SCEL, APCDD1, SKAP2, RAD1, POP4, SF3B3, VSIG8, LGALS2, ANGPT1, TM4SF18, GABRR1, TNFSF13, PIGB, DNAL1, C10orf90, CLCN5, SPRED1,
SLC68A1, DEFA3, DCLRE1C, HOXA7, GNG11, TTLL1, BTBD7, ATP1B4, TAF7L, SAXO6, USP21, OR4K1, FECH, FBP1, PTPRC, NAT1, STK17B, ZNF239, CUL4B, ESR1, PRKACB, NDUFC2-KCTD14, AKR1E2, C6orf58, NDUFC2,
RNASEH2B, AKT3, CFL1, ZMYM6, NTM, HOXB3, CLNK, CAP2, SWAP70, SPATA31A5, PDZD9, ERGIC3, SACK1D, PTGES, RPL34, ADAM10, CASP10, SCN3B, LCE1B, ACTC1, HLA-E, PCGF6, HRH2, VBP1, CAPN9,
FYB1, NXF2, TMEM179, DYNAP, BRD9, GHDC, FIGNL2, MINDY2, CLXN, GLIS1, ELF2, MYLIP, SIDT1, MAGEA4, ZNF75D, ACKR4, GNAS, IDO1, SLC4A7, ZNF345, AKAP19, H4C15, CCDC126, BCLAF1, HSPD1,
SYP, POU2AF2, ZC3H15, BRSK2, TUBE1, EIF4A2, MYO1A, SLC39A11, SOSTDC1, MGAT4C, KLHL18, FGF13, HMGCS1, DMKN, CXCL11, ZNF180, UBR2, EXOC6, TRPC5, PI15, CDY2B, FAM50B, TAS2R31, QPCT, PGA3,
POLR3G, DPPA4, GAPT, PIGX, P2RY12, PABPC5, GABRP, CDK12, SERPINH1, PRMT1, PRDM5, FHOD1, DNAJB3P, NBR1, CHST5, TRPM6, CBY2, PELI1, LRRC4C, XRN2, ODAM, PFDN6, CRY2, ZNF300, PRXL2A,
OS9, CLEC3B, KRTAP12-2, ZNF488, ELF3, TENM1, FOXD4L1, MAOB, LDLRAD2, TBXAS1, LDHAL6B, AGAP7P, TSPAN8, ENTPD1, SLC22A15, PHACTR2, VAX1, OCIAD2, SNX19, ZNF366, FKBP15, EIF2B2, PARP8, KLF9, OPA3,
NOSIP, CFI, BCKDHB, ZKSCAN5, NPTX2, VN1R10P, NUDCD3, C6orf52, GBF1, NT5C2, LY75, NAT9, CNPY2, HAVCR2, MUSK, POLR2C, SLC9A3, PANK2, ARPP21, NBN, OSBPL5, CASP8, HORMAD1, ATG3, MED17,
CASZ1, SNRPD3, CCDC77, MPP4, RNF133, FAM13C, PDE4B, MACROH2A1, TNC, HSFY2, NET1, PAGE4, EMC7, YKT6, CNEP1R1, RBP4, UGT1A9, C1orf226, DDX24, MUC13, TCIM, CSN1S1, DLK2, CAMKK2, KL,
TENT2, LRRC7, VGLL2, GARIN1B, FEZ1, FXYD5, CNGA2, ERG, NEBL, DMTF1, PAX5, PVRIG, RBM20, CLDN22, SUPT6H, ZNF548, OPTN, ABCC9, PRRC2B, HSPB3, PLEKHA5, APOL1, FXYD2, GOLPH3L, RCE1,
MED21, CTBP2, AKAP6, WASF1, NHLRC3, MASTL, ITPK1, PIAS1, SGK1, CYSLTR2, AGTR1, C17orf58, CCN6, CAB39, LSM3, GRIK5, CLEC12A, LRP10, TSPAN2, EFR3A, RP1, POF1B, SCAMP3, KCNJ13, CHD1,
NR2F2, TRH, DIRC1, PLEKHA4, CLEC4G, SYNCRIP, COL28A1, RPA4, TNPO2, SERPINA6, EID2B, ZMYM4, PCDH17, DISP1, DOK1, MAP2K6, SRPK2, NPS, PELO, DIAPH3, SPRYD4, BOLA2, WDR11, CYP8B1, TMEM167A,
BMP3, TMEM25, GTF2F2, FGFBP3, LGSN, OOSP2, CMTM7, EIF3E, SYN3, ASTN1, MYNN, ZC3H11A, NUDCD2, UTP15, APOL4, ST6GAL2, MNMIP1, JMJD6, YAP1, LMO3, SF1, MRGPRX4, UMOD, WEE2, SLC13A4,
APOH, SLC5A12, PLPP1, FBXO8, LGALS16, SPAG1, LYN, GATA1, MUTYH, TUT4, TMSB10, ID3, ZNF484, RSPH9, MFAP3L, C7orf33, HHIPL1, MRPS7, DTNA, UGT2B4, ODAD3, FUT9, UNC93A, NSMCE3, STOML3,
APOA4, CRY1, MYEF2, AKR1C4, PPIP5K2, DNAJA3, MXRA7, SESN1, HP1BP3, MYL4, SSX5, LAG3, SMC2, TMEM248, HEMGN, C2CD2L, DUSP26, ZNF33B, FBXW11, PNRC1, PAX8, SOCS2, NEDD9, DICER1, MIA,
SFT2D2, GPBP1, PCDHB10, TPGS2, ARL4D, FBXO11, AMELX, CSRNP3, ADRB2, CIT, GALNT8, CERT1, C1QTNF4, NUMA1, PRRG2, CPSF1, TEX101, LINC02914, FBXL13, PDC, LMO2, ADH1C, ZMAT4, LYST, OR3A2,
BMP10, HSPA13, C2, ARHGAP29, RALGPS2, CSNK2A2, SREBF1, ADGRF4, HEATR5A, HADH, SAG, INSL6, TRAPPC9, ICAM1, TRAPPC8, MARCKS, ERAP1, FOXD4L6, NUBPL, ARSD, CYB561, PIGC, ZNF135, EVX1, RBM12B,
SMCO4, WNT6, KCNMB1, LAMC3, SLC16A12, TXLNB, BOLA2B, SMAD3, DNTTIP2, PHF14, ZNF41, PPM1H, CCDC28A, AQP12A, RCVRN, FOXA1, C1orf94, ADGRG2, SELENOT, MS4A13, TTC23, GABRR2, TTC8, LRRC17, IGSF11,
IP6K2, NRG3, TIMM10, TNFAIP6, MIA2, IFT25, AMTN, KRTAP2-1, TIGIT, C9orf85, FAM234B, NLGN4X, DNAH8, ALG10B, CDY2A, MOCS3, EFEMP1, REEP1, CFAP184, ELOVL3, PDE1C, FBXO3, COX15, FOXE3, STARD10,
YWHAZ, RTN4, FOXN4, RUNX2, SPATA4, MGA, GKN2, MS4A6A, GCK, DYNLRB1, CCT6B, ERBB3, CCSER1, GSG1, SNRNP40, PCIF1, PTPRG, ENTPD3, ATF7, TTL, LORICRIN, SRSF6, GSTA5, SERPINF1, EVA1A,
COL1A2, FAM111A, NPFFR2, KLRC1, GPATCH3, H3-5, DUSP13B, MID2, ZNF700, UGT1A6, PATL2, EPB41, PYHIN1, SAA1, SERPINE3, ZNF133, TNFSF4, PKP4, MRPL16, PTPN9, IKZF1, PRKD3, TMEM59, SVBP, MAP1B,
RBAK, MTIF3, STAU2, RPS28, RPL22, MAGEB10, GPR135, NAXD, PABPN1, LRRC18, TCEAL6, COMMD2, TCEAL1, CD84, RGMB, COA7, GTF3C5, NFKBIA, MEF2A, PHLDA1, LIPT2, FAM110D, MEPE, SHF, SMPD1,
EDN1, ARHGAP30, NFATC2, NADK, ANAPC16, XPNPEP1, TBX21, PRDM8, GABRG2, MAMDC4, ATP1A4, WDR72, SEC22C, GET4, OR11A1, DPY19L1, PPP6C, TNFSF15, ZNF549, ZNF587, CXCL8, CNBD1, ZNF559, RALGAPA1, INSL4,
MAMDC2, HSDL1, TARBP2, ANKH, DDX3Y, VPS37B, APBB1IP, SLC1A4, RANBP17, DNAH1, LOC730755, CENPU, SLC6A7, ACADSB, DENND4A, SELL, ATN1, NFIA, APCS, KLK14, PSD3, FKBP1B, PRR7, TM4SF20, CRYZ,
DLX4, PINX1, SYNE3, BEND5, POLR1B, BMX, TRIM6, ITPRID1, SCHIP1, RNASE13, PLEKHM3, PPP1R12C, KLHL38, FPR3, NR1I2, C22orf31, HOXB2, NTN5, PEX39, TSPAN19, C9orf50, CCL27, DOP1B, LILRA1, MYADM,
MTAP, ZBTB20, EHMT2, LRRC42, HTR4, SH3KBP1, SELENOM, SYNRG, NUFIP2, ATXN7, VPS54, SLC5A1, ZGRF1, TAS2R3, TRAK2, SLC6A1, MEF2C, CTSW, MANBA, S100A7A, RNF125, GNPTAB, IGSF5, MRM3, PNMA8A,
STARD3, LAMTOR3, KCNQ3, IL37, PRLR, HBS1L, CPE, DPRX, TTC39A, ARG2, FABP2, UBE2QL1, PLRG1, TASOR2, SRRM3, NAGPA, LYAR, PDHX, DCDC2, RGMA, SLC6A16, SLC25A27, IL21R, UBR1, ABCC11,
ESX1, ANAPC10, LRRC31, TGM4, LRP1B, H2BC26, CS, HMGN3, CALHM3, ACVR1B, GLYATL2, ITGA1, EIF2B5, ADD3, TRPV5, RFX4, ACMSD, INTU, ARL11, NAALADL2, MATCAP2, TVP23C-CDRT4, MNAT1, PRMT6, MMP26,
SYT4, STOX2, GEN1, PREPL, IFT70A, DPP10, TTC39C, HIF1A, DOK6, PDS5B, SNUPN, SVIL, SLC22A9, KANK3, SH3RF2, PSMB2, MPZL3, UGT2B11, PRR5L, CHAT, RPS14, NOS1, ZNF611, FIP1L1, FHAD1,
CATIP, FGB, LRRN1, GNPDA1, CCDC39, KDM5A, C9orf43, SPRYD7, YIPF5, MTSS1, KRT27, SASH1, BCL2L15, PABPN1L, CR1L, CDS1, RFC4, APOA5, FBXO44, RHOH, GTF2A1L, DDX11, GRAMD1B, ATP2C2, RFC5,
PHEX, RTL3, NR2F1, FBH1, MAP2K1, RYR2, PRR27, ORC3, CFAP418, RECK, MEF2B, PSMC2, TTC32, DNAH5, LAMTOR1, TRABD2A, KCTD3, CD300LD, G6PC2, SALL4, VWC2, FOXP2, DNTT, CTSA, GBGT1,
ALDH1A2, LUM, RPS4Y1, PROM1, C5orf63, EFCAB5, ADAM7, RALB, URB1, HDC, LMAN2L, UGGT1, PTN, HECW1, LHPP, PIGV, CCZ1B, IDS, SUZ12, CXCL10, RAD54B, AMY1A, ADGRG1, AREL1, GRM1,
DPF3, GPC5, CCDC7, IL27RA, ZNF195, TRPA1, FRMPD4, PRPF8, LOXL2, LLPH, KANSL1L, KIAA1549, APOBEC3D, CTPS1, RGS21, TASP1, SESN2, LRRC28, JAM2, ARHGAP6, DEMA1, CYP20A1, CUX2, C15orf61, CCL18,
NHP2, NPEPL1, PUS10, STK39, CLEC16A, SNRK, MEIS2, DHRS9, ITPRID2, SAMD9L, UBE2J1, NUP35, DGKZ, BLK, FLI1, PI16, KPNA3, CHD9, DEFB126, PTPRR, KLHL34, LOC388630, LIG4, PEMT, MRPL1,
ZNF185, MCUB, SH2D1B, ARHGAP39, LPGAT1, SPEG, COMMD5, DCAF4L1, COG3, EPHA10, TRIM36, CYP21A2, BARD1, KRTAP2-4, SPATA21, CSN2, PRDM10, MMP27, CD83, MED27, SPCS3, HAP1, CDY1B, PRDM2, CD274,
ITGB1BP2, GRID1, FASTKD2, FCRL5, TNFSF10, KLF5, MRPL2, ECM2, ZNF286A, LRCH2, CTBP1, KRTAP1-5, LILRA3, MED6, HECTD2, CMA1, CCDC122, PLN, FBXO4, HINT1, MALT1, FAM185A, ETV3, SMURF1, TMC1,
HPGDS, RFXAP, ATP5MJ, ABLIM1, KATNAL2, RFESD, LBH, SERF1B, PGCKA1, PRB1, CREG2, SLC7A13, CDKL5, XG, GPR35, CKAP2L, MAGOH, NOL4, RANGRF, N4BP2L2, CDH6, CTAGE6, KIF23, CERKL, TNS2,
KLRD1, AKR1B10, PBK, CHGA, ADAM29, NTAN1, LOC286238, HMGCLL1, PGAM2, ANKIB1, RMDN1, MPHOSPH6, MAP3K12, GOSR2, SNAPC1, SIAE, GPX5, MYH10, TTLL13, LGI2, RNF135, GCHFR, GRAMD2B, DCST1, ACOX1,
POLR1F, JMJD1C, ARHGAP40, PDE11A, CACNB2, ATXN7L2, MMP12, SCYL1, HPF1, ZNF234, HOXA2, DSC3, CUL7, AP2S1, ALG10, HIBADH, ARID1A, SSX4, HELQ, MIPOL1, TSKU, TMEM192, LIN28B, NDRG1, NCK1,
CYP11B1, MTUS1, TEX10, CLASP1, TMED7, ATXN1, RNGTT, NEO1, KRTAP5-2, THOC7, PNO1, ZIC4, VPREB1, OSTM1, SPINT2, KCNC3, CACNB4, LPA, REG1A, RESF1, FHIT, SGTB, SLC25A5, STAC, CCDC6,
SPRY1, ETV1, GPR161, USP48, CTXN3, AGPS, FAM131B, TIMCC, LENG8, AKNAD1, HSD17B14, TMOD2, SSR1, KIF7, IGF2R, ZNF880, SEL1L, NPY5R, FBXW8, SGO1, TEX26, XKR7, ZNF365, HMSD, TDRD7,
NDFIP2, S100A16, CASQ2, CRHBP, MESD, MMP10, RAG1, NCK2, CCNDBP1, CTXN2, MNDA, MORN4, CRIPAK, VPS25, HSFX1, NANOG, DTX4, TMEM94, SCAF4, ZNF384, FAM117A, PCP4L1, KCNJ6, RABGAP1, IPO11,
RAI14, ZPBP, IFI6, TBCEL, SUSD1, CACNG3, UBE4A, TWSG1, ECRG4, NBAS, RAB3GAP2, TNK1, MEX3C, CD302, LYSMD2, RHBDF2, GRAP2, CNGB3, PAX9, IFNW1, PTGER3, UBAC2, RASSF8, CCNB1IP1, FBXW10,
ARNT, CHRNA6, ACOT9, TNNT1, PNLDC1, KMT2E, LEPROTL1, TNFSF9, TMEM45B, RALGPS1, MC2R, FIGN, GC, ELAPOR2, GABRB3, PLSCR4, ALDH5A1, GLYAT, WNK3, C7, PPRC1, HLA-B, CRISP2, MAP6, RAB3IP,
PRR9, SYT9, IL15RA, BLTP1, CLTC, BTN2A1, PRKG1, CCDC116, CEP126, PLEKHD1, SLC8A3, RNF180, SOX5, SDCBP2, TP53TG3, DAZ2, AK3, SLCO1B3, PASD1, GABRG3, AICDA, ARMCX5-GPRASP2, EXOC1, CLOCK, QTMAN,
NSD2, GTF2A1, FOCAD, PHLDB1, JPT1, MBIP, GFPT1, KDELR2, CFAP65, RNF150, GREM1, CCND1, NUP54, TC2N, S1PR5, CRISPLD2, CCL4, LYZL2, ELK1, VPS26A, GPR174, PIAS2, TMEM63A, LOC644538, ADGRL2,
PLPP6, TRIO, OXCT1, TERB2, GNA12, ACY1, SH3D19, LENG1, TSHZ2, TSPAN15, GLMN, SLC30A8, PSMA4, LOC100132963, PLA2G1B, KCNN1, RBP3, ARL13A, SLC17A1, CHRNE, ZNF473, VGLL4, RASAL3, ELAVL4, ART4,
MAGEC2, PIP4K2C, GAS2L3, LAP3, MPV17, NAB1, EDA2R, FCN1, MRO, ZIM2, SELENOF, MATN1, ABHD18, MSS51, DEXI, GLIPR1L2, ABRAXAS1, SLC37A4, ELMOD1, MCMDC2, INSL5, TLE3, LOC55908, SELENOP, GPR4,
ORM1, DIRAS2, GOLM1, KCNK16, TLK2, GMPPB, LOC642597, MRPS16, NLRP14, ZNF280B, MYF6, SEMA4D, UQCC6, ADH1B, OR2L2, UBXN2B, MCTP2, REEP2, MTRNR2L10, FLT3, CD74, DAZ3, ARX, GPX6, AQP11,
GATAD2B, NOX3, RS1, OR4A5, IFNA13, ERGIC2, GINS4, GGT1, WWTR1, RFX6, PLGRKT, BKGD, TIE1, SETDB1, HAUS3, RAP1GDS1, FAM186B, ZFR, RAB5C, GPLD1, GNB5, TLDC2, KBTBD8, CCDC90B, HMGCS2,
SPMIP3, SH3BP1, TOX, SNRNP27, XCL2, DHRS4L2, TMEM229A, MARS1, ARHGAP22, PZP, LPIN3, AKR1C3, TRIAP1, RGS3, DEPDC5, PRDM13, PSKH1, TOE1, CCDC141, TUBB, CGB1, MIER3, SRPK1, GRM8, PSMD1,
OR52I2, AFDN, USP13, KRTAP7-1, ICAM3, PDK2, SP7, C2orf78, SLC24A5, TDRD3, MYL1, ETNK1, PDILT, DDC, SPACA5, RPA3, PALMD, NRG1, CCDC102B, GINS1, FBXO5, CBX2, CHCHD5, NFIB, NECTIN4,
FAM218A, FUBP3, MMP7, TRIM31, GLTPD2, HUNK, SACS, PPAT, GASK1A, TNRC18, FPGT-TNNI3K, ANXA2, CDIN1, PIGK, FAR2, TRMT6, RAB35, TMEM140, GOLGA4, WDR70, IFNG, MZT2A, PSMA8, TRMT61B, GCAT,
PDE1B, GALC, SH2D4A, GOLT1B, AKAP11, CHRM3, GASK1B, CABLES2, ZMYM3, LCE3D, LIPT1, CD1A, PHKB, LCE3E, PMFBP1, IRGQ, TYW2, BSDC1, UPK3BL1, GABRG1, GREB1, AFF2, ERP44, LEMD2, TEC,
ITSN2, DDR2, NXPE4, PKIG, ADGRG7, PLCB4, CMTM4, FABP6, CHPT1, MYO1G, PRPF18, SCARA3, NTPCR, ZNF879, DCHS1, PABIR2, KLHL24, SNORC, LZTS1, ANO1, ABCA10, CPEB3, NMBR, GMFG, GSTA4,
NCSTN, VPS26C, TNFRSF8, SLC25A28, DEPDC1B, DZIP3, FIBP, ENPP5, AKAP1, NFATC4, SLC1A3, LNX1, LTBP3, ZNF90, H2BC21, ITIH2, COQ7, ZNF662, CPT2, ESRRG, SUMO2, LRIT1, PRSS54, RTL1, EXT2,
NUBP1, SLC26A8, PPEF1, MBNL2, TJAP1, CD36, ALAS2, TTC38, ITGB8, EFNA1, VPS13A, SEMA3B, H1-5, ATP6V1G3, DGCR2, GYS2, BBS5, PLAUR, TSPYL1, USP24, HSD17B11, IPO8, FPGT, NONO, PRPSAP2,
PLA1A, KIF25, H3-3B, CASP9, JAG1, ZNF566, ATM, GMCL1, DAZ1, MOBP, HABP4, PLSCR2, TGIF2LX, KRTAP1-1, MAML2, ABAT, DPCD, CA5A, SMARCA1, RAB33B, NKD1, RGPD8, UNC13B, PTPN6, GSK3B,
PRND, SHISAL2A, C10orf88, NBPF1, USP46, YRDC, BTBD3, EXOSC9, IFI44L, IL16, NPIPB3, SEPTIN4, TYRP1, NKX2-1, CCDC81, ETFBKMT, KLHDC10, PRELID1, PTPN13, TRIM25, BANP, COG4, APC2, PHYH, CSF1,
MSMB, GPHN, NAA10, TP53, AXDND1, MTMR9, CD300E, NREP, RAD21, SLFNL1, SLC34A2, SFTA3, GPR65, CDCA7L, NKX2-4, GPX3, SLC22A2, TIPRL, ING1, RPS4X, PHLDB2, TNNI1, MMUT, LMX1A, KHK,
SPAG11B, KLHL42, ASB13, PRPF40B, CCL7, EXO1, PTX3, TRMT2A, FZD10, FNDC3B, ZNF830, KRT85, NDUFA5, CXorf51A, PARP3, PRICKLE2, MTRES1, OR4C13, BCL6, RDH16, IFT27, H1-3, OTOR, PRB4, SLC41A2,
UTP6, SNX27, OPRD1, SLC30A4, TTLL4, MCAT, ARHGAP42, NUDT13, MOV10, PTPRJ, UGT2B10, SEPTIN4, LOXL1, SIRT3, HS3ST5, SOX17, EMG1, PCDHB2, NUPR1, NTF3, HLA-DRB3, CD80, ACOT7, ABCB11, INTS3,
CCDC62, TP53AIP1, PLCL1, MAMLD1, XKRYP7, VWA5A, GDPD4, ENAH, ZNF559-ZNF177, PDP2, RAB4B, BDNF, FOXRED2, COL4A2, GLCCI1, BRINP3, PTGER2, EEF1AKMT2, CSNK1A1L, ABCF1, SPINK6, ROBO2, NAF1, KRT222, PRY,
CYTL1, POLR2A, CCDC82, GJC1, LOC200726, METTL14, GRIPAP1, DHX16, TTC39B, NIM1K, ANAPC5, ZFHX3, ADORA3, BIRC7, UGT8, DRAM1, EPS8L1, UPF1, CENPW, EDDM3B, STON1, RANBP3L, FCRL1, YY2, ANTXR2,
HYLS1, PDHA1, METTL21A, SLITRK4, TXNDC12, TMEM95, AMD1, IFNAR2, CIAPIN1, CCDC88C, SERPINB13, PLOD2, MAGEC1, ADGRL4, LEP, SCOC, DPYSL5, PAPPA2, MMD, HAND1, LINGO4, TG, RAB21, ACP7, VWC2L,
CYP27A1, CNTF, SEC11C, NUDT9, HPS3, UBE2K, SEL1L2, SUPT20H, KLHL11, SEC24B, ZSCAN25, ROPN1B, TXNRD1, UNC5D, BET1, PPIA, YIPF4, CORO1B, BNIP2, MED31, STK32A, ATP5F1E, KANSL3, HMGB3, TSPAN11,
WASHC3, SMCO3, SMARCD3, MAPK10, APRG1, RAB37, NT5E, NUB1, ADPGK, TNFRSF11B, IGFL1, RAB31, HAUS2, SPTY2D1, FADS2, ATP2B1, ZNF709, MT1E, TMEM231, AP1G2, PRKCQ, SLAMF6, CARD14, ABHD13, PLPPR1,
ENPP3, SLC25A12, SPRR2G, LOC100132247, ATP5PF, SLC15A2, FCN2, WDR59, CCDC149, MOXD1, ARMC3, DEFA1, LAMA2, GRWD1, CYP19A1, LOC100293516, PDCD2L, FANCF, TTLL11, BLID, TBC1D4, SDAD1, ANXA4, LIN37, HAX1,
DLG5, TCF7, CFAP206, FOXD4, CDKN3, RPTN, TP53TG3B, MOSPD3, GOLT1A, DRC11, STK38, SPATA18, LIPM, FERMT1, MS4A7, GALNT1, GEMIN5, COPS5, PNCK, PCMTD2, MRPS18A, SERPINB5, NALCN, ARPC1A, CDADC1,
FAM168A, C1orf198, BIVM, ACSS3, GGH, SAFB2, ANXA8L1, DNAJC7, PLSCR1, ZNF207, PAIP2, TPD52L2, POLE2, STAM, MAFG, MAGED1, NOP53, ABCC4, HAS2, SLAMF7, RTF2, SLC7A8, ARMH3, PRSS23, ACSM2B,
LRATD1, PIM1, ZNF506, NDUFAF4, SENP7, HDAC8, RBM41, LVRN, SPAG11A, BANK1, TAGLN3, LLGL1, EDNRA, CUL2, SNX4, RBFOX1, SMAP2, BCL7A, CES1, PFDN1, MVD, MAGEA6, SYNE1, NCOA7, ZBTB40
